Organism: Caenorhabditis elegans
Source: WormEnrichr library Anatomic Associations WormBase 2018
Set type: genes associated with an anatomical structure

Genes (31):
- alx-1 (Apoptosis-linked gene 2-interacting protein X 1)
- cdf-1 (Cation diffusion facilitator family protein 1;Zinc transporter 1)
- ceh-20 (Homeobox protein ceh-20)
- cki-2 (Cyclin-dependent kinase inhibitor domain-containing protein)
- cwn-2 (Protein Wnt-2)
- dab-1 (PID domain-containing protein)
- daf-12 (Nuclear hormone receptor HR3;Nuclear hormone receptor family member daf-12)
- ddb-1 (DNA damage-binding protein 1)
- dep-1 (Receptor-type tyrosine-protein phosphatase dep-1)
- dre-1 (F-box domain-containing protein;F-box protein dre-1)
- ect-2 (Protein ECT2)
- egl-17 (uncharacterized protein)
- egl-18 (Putative transcription factor egl-18)
- eor-1 (C2H2-type domain-containing protein;Zinc finger protein)
- eor-2 (EOR-2)
- eps-8 (SAM domain-containing protein;SH3 domain-containing protein)
- let-765 (Protein strawberry notch homolog)
- lin-11 (Protein lin-11)
- lin-12 (lin-12/Notch intracellular domain)
- lin-25 (Protein lin-25)
- lin-36 (Protein lin-36)
- lst-5 (C2H2-type domain-containing protein)
- mir-61 (ncRNA)
- mir-84 (ncRNA)
- mom-2 (Protein mom-2)
- plx-1 (Sema domain-containing protein)
- sel-2 (Putative neurobeachin homolog)
- smp-1 (Sema domain-containing protein;Semaphorin-1A)
- sur-2 (Mediator of RNA polymerase II transcription subunit 23)
- vang-1 (Vang-like protein)
- vav-1 (Protein vav;Protein vav-1)

Gene list: P5.pp(WBbt:0007255)
